bronchiolar smooth muscle cell, lung
Homo sapiens, Human Reference Atlas ASCT+B tables

Located in: smooth muscle tissue of bronchiole; smooth muscle tissue of terminal bronchiole; smooth muscle tissue of respiratory bronchiole
Organ: lung
References: Heitzman, E. Robert, Bedros Markarian, Ira Berger, and Edwin Dailey. “The Secondary Pulmonary Lobule: A Practical Concept for Interpretation of Chest Radiographs.” Radiology 93, no. 3 (September 1, 1969): 507–12. https://doi.org/10.1148/93.3.507.; https://doi.org/10.1148/93.3.507; Lynne Reid. “The Secondary Lobule in the Adult Human Lung, with Special Reference to Its Appearance in Bronchograms.” Thorax 13, no. 2 (June 1, 1958): 110. https://doi.org/10.1136/thx.13.2.110.; https://doi.org/10.1136/thx.13.2.110

Gene markers (10):
TAGLN, ACTA2, COL1A2, PLN, CNN1, MFAP4, LGR6, MYH11, DCN, DES

Protein markers (5):
TAGLN, ACTG1, LGR6, ACTA2, CNN1
